Organism: Homo sapiens
Source: Enrichr library Rummagene signatures
Set type: gene sets mined from supplementary tables of open-access papers
Resource: https://rummagene.com/

Labelled up (171):
AADAT, ACTG2, AGR2, AKR1C1, AKR1C2, AKR1C3, AKR1C4, ALAD, ANK3, AOC3, ARG2, ASS1, ATP6V1G1, BTNL9, C2CD4A, C3, CBR3, CCDC80, CDC25A, CES1, CES1P1, CHODL, COL12A1, COL1A2, COL6A6,
CORO1A, COTL1, CRACD, CRISP2, CTNNA2, CTSW, CWH43, CXCL13, CYP26A1, DAAM1, DEFB1, DKK2, DLG2, DUOX1, DUOXA1, DUSP4, EAF2, EFEMP1, ENPP3, F2RL2, FAM124B, FBLN5, FCER1A, FCGBP, FJX1,
FMOD, FN1, FRAS1, FSTL3, GADD45A, GGTA1, GJB2, GJB6, GLT1D1, GNG11, GPBP1L1, GRHL2, GSTM2, GSTT1, GSTT2, GSTT2B, GZMB, GZMH, HLA-DOB, HLA-DRB1, HLA-DRB3, HLA-DRB4, HLA-DRB5, HMGCS1, HPN,
HSD17B2, IER3, IGFBP4, IGSF10, IGSF9, IHH, IRX3, ITGA1, KCNG1, KCNK13, LCN12, LONRF3, LRP4, LTF, LUM, LYZ, MAP2, MEGF10, METTL21A, MGP, MMRN1, MOGAT1, MUC15, MUC16, MYBL1,
NALF2, NEXN, NLRP2, NLRP7, NNMT, NOD2, NR4A2, NRCAM, NRXN3, NT5E, NUP153, OLFM4, OPRK1, OVGP1, PAPSS2, PAX2, PCSK6, PEA15, PENK, PHYHIPL, PI15, PKHD1L1, PLA2G4F, PLD5, PROCR,
PRR15L, RAD54B, RNF183, RSPO3, S100A8, SCIN, SERPINA3, SERPINA5, SFTA2, SHISA8, SIDT1, SLC16A6, SLC35B3, SLC46A2, SLC4A7, SLC7A1, SLC7A4, SMAGP, SMIM24, SMIM31, SNX10, SOX7, SPIDR, SPX, STEAP4,
SYNE2, SYT2, TDRD9, THBS1, THBS2, TM4SF4, TMC5, TMED6, TMEM144, TNNC1, TRAK1, TTC39A, USP53, USP9X, VGLL1, WDR72, XDH, XK, ZNF652, ZNF750, ZNF880

Gene list: PMC5731968-oncotarget-08-102428-s002.xlsx-Sheet1-Symbols Up
Study: PMC5731968
